# 1-Alkyl-2-acylglycerol

Organism: Homo sapiens
Source: Harmonizome dataset MW Enzyme Metabolite Associations
Set type: metabolite
Association: protein-metabolite associations from low-throughput or high-throughput metabolomics studies
Measurement: association by data aggregation

Genes (7):
CEPT1 CHPT1 PLPP1 PLPP2 PLPP3 SELENOI UGT8

Link: https://www.kegg.jp/entry/C03201
